Structure: ABprpaaaap
Species: Caenorhabditis elegans
Database: Alliance of Genome Resources curated wild-type expression
Description: embryonic cell
Identifier: WBbt:0006721
Parent terms: is a embryonic cell

Genes expressed here (3):
- egl-18 (Putative transcription factor egl-18): (Nematoda Life Stage, in situ reporter) PMID:11532911
- elt-6 (Transcription factor elt-6): (Nematoda Life Stage, in situ reporter) PMID:11532911
- ten-1 (EGF-like domain-containing protein;Teneurin-1;Tox-GHH domain-containing protein): (Nematoda Life Stage, in situ reporter) PMID:15936327
